semaphorin receptor complex
Gallus gallus, Gene Ontology annotations

A stable binary complex of a semaphorin and a plexin, together forming a functional semaphorin receptor.

Identifier: GO:0002116
Synonyms: plexin-neurophilin complex
Parent terms: is a signaling receptor complex
Aspect: cellular component
Evidence codes: IBA biological aspect of ancestor; IEA electronic annotation

Genes annotated directly (3):
- SEMA4D (semaphorin 4D): part of, IEA
- PLXNB3 (plexin B3): part of, IBA; IEA
- ERBB2 (erb-b2 receptor tyrosine kinase 2): part of, IEA

Genes annotated directly: part of, IBA (5):
PLXNA1, PLXNA2, PLXNA4, PLXNB2, PLXND1
